Organism: Homo sapiens
Source: ChEA3 tissue library, urinary
Content: genes co-expressed with the factor in samples of this tissue

Co-expressed genes (300):
PGBD4, STK31, PPIP5K2, PCDHA4, HTN1, PARP15, ASB3, TMEM212, SULT1B1, KCNE4, TMEM182, ASTN2, ZSCAN30, RP11-74M13.4, EYS, ALG11, GRAMD4P3, HTN3, RP5-1000K24.2, TOGARAM2, TBC1D8B, CCDC122, ABCC9, PCDHB1, RP11-10O17.1,
SHISA9, WDPCP, C4orf36, CCDC90B, ZNF788P, CDKL5, MIR9-1HG, OLA1P3, FAM241A, FTO, KPNA5, ZNF333, LDHAL6CP, ZKSCAN3, CCDC125, KLRD1, GLIPR1L2, MGAT4C, CYSLTR1, HTRA4, GALR1, C12orf76, ZC3H11D, ADAMTSL3, SLC4A8,
KIAA2012, MIPOL1, GSG1, CNDP1, COL28A1, ACBD7, PGM5P2, RP1-76C18.1, TCAF2, RHD, ZNF426, KCNV1, REDIC1, FGF13, KIAA1328, RP11-111M22.2, EPPIN, CYB5R5, SPINK9, RP11-455G16.1, CFAP54, PPIL6, SFI1, CCDC30, INO80C,
AL023806.1, FAM110D, WHAMMP2, STK33, PACRGL, NWD1, ZNF200, ODF2L, CRB1, ZFP14, LINC02898, RP11-153M7.3, CFAP69, AC008072.1, SLCO1A2, CYB5R4, RASEF, ZNF284, USP33, ZNF470, ATP10B, CTCFL, OR7E94P, CNR2, SSBP2,
SPATA6L, GPR26, CSMD3, DPY19L2P2, ZDHHC15, RP11-15G8.1, ZNF519, GSTO2, NPFFR1, CCDC144A, L2HGDH, ANKRD66, GNRHR2, TEX9, LCLAT1, RP11-307A17.2, RDH16, UNC80, MED9, ZNF670-ZNF695, GYG2P1, HERC2P8, PRDM7, WTIP, GADL1,
OR51F3P, DNAJC10, NEDD4, DNAH9, C4BPB, HERC2P5, EFCAB6, AGBL1, CRYBB2P1, ZNF665, RP11-169L17.3, OPHN1, ZNF225, LRRTM4, MORC4, C8orf34, TCTN1, HNRNPA1P54, FAM9C, PPIAL4G, MYT1L, GABRA6, POU5F1B, OR4A14P, RPAP2,
ATP9B, EFHC1, GOLGA6L22, REXO1L1P, PDE6A, KIR3DX1, ZNF562, XKR9, FRK, UTS2B, PAK3, AC073333.1, ADCY2, UGGT2, NEGR1, FAM228B, CLLU1, NXNL2, VWA3B, AC017081.1, AC017081.3, LLNLF-187D8.1, HNRNPA1P40, OR5D2P, HELB,
VWC2, MEFV, XKR4, AKR1B15, LCN15, NIFKP4, KCNB1, CFAP107, NOS2P3, CEACAM22P, MTRFR, FAM47E, TTC16, RP1-34L19.1, RGSL1, ZNF347, SRD5A1, CSPG4P12, SLC22A20P, CCR4, LGI1, FOXD4L5, PPP5D1P, RP1-274L7.4, NOPCHAP1,
EFCAB3, LPAL2, OR8H1, NUBPL, CHRNB4, SHC4, SCN10A, MYLK3, SPATA31D1, GABRG3, CTD-2554C21.2, SLC26A8, INTU, FAM186A, GOLGA6A, SOD2, KYNU, HCN1, MOSPD2, WFDC1, FAM9B, GDPGP1, CEP43, CFAP92, CDH8,
ZNF555, SLC27A5, ZNF471, RP11-153I24.5, KLF8, LRRC74B, ZNF568, SPATA31D5P, POU5F2, TMEM236, AICDA, RP11-308D16.2, AP4S1, AGBL2, POC1B, TECRL, ARHGAP28, RP11-402K9.1, ARHGAP22, WHAMMP3, BBS5, TPH2, CCDC169, RP11-460G11.2, ZNF493,
GRIN2B, RP11-107P7.6, OR7D2, ZNF268, ZNF429, TMC2, RPL3L, ZNF549, CCT6B, TRIM51EP, ARHGEF9, CA5B, CORIN, DDX11L1, ORC4, ACTR3BP5, ERVW-1, NAV3, SV2C, CEP126, ACTR3BP2, SLFN12L, GDPD4, PCDHA9, OR5D17P,
USP17L11, DCDC1, AE000660.4, RP11-1023L17.2, AC008132.13, ANKRD30B, GRM4, ADAM3A, ST8SIA5, ATXN3, TCF23, RP11-566K19.12, CLN5, ELL2P4, PRLHR, OR4F17, MAS1, ZNF37BP, LRRC57, ZNF578, KIF6, DNAH8, RP11-189G24.2, SERAC1, SCART1

Transcription factor: ZNF285 (zinc finger protein 285)
